negative regulation of renin secretion into blood stream
Rattus norvegicus, Gene Ontology annotations

Any process that stops, prevents or reduces the frequency, rate or extent of renin secretion into blood stream.

Identifier: GO:1900134
Synonyms: down regulation of renin release into blood stream; down regulation of renin secretion into blood stream; down-regulation of renin release into blood stream; down-regulation of renin secretion into blood stream; downregulation of renin release into blood stream; downregulation of renin secretion into blood stream
Parent terms: is a negative regulation of protein secretion; is a regulation of renin secretion into blood stream
Regulates: negatively regulates renin secretion into blood stream
Aspect: biological process
Evidence codes: IDA direct assay; IEA electronic annotation; ISO sequence orthology; ISS sequence or structural similarity

Genes annotated directly (2):
- F2r (coagulation factor II (thrombin) receptor): involved in, ISS; ISO
- Pde1c (phosphodiesterase 1C): involved in, IDA PMID:19741056; IEA; ISO
